Kinase: BRSK2 (BR serine/threonine kinase 2)
Species: Homo sapiens
Database: KEA3, prePPI library
Content: binding partners predicted by PrePPI

Interacting proteins (379):
ABL1, ABL2, ACVR1, AJAP1, AKT1, AKT2, AKT3, ALK, AMHR2, ANK1, ANKK1, ANKRD34A, APC, ARHGEF11, ARX, ATM, AURKA, AURKC, BARHL1, BARHL2, BLK, BMPR1B, BMPR2, BMX, BRAF,
BRSK1, BSN, CACNB1, CAMK1, CAMK1D, CAMK1G, CAMK2A, CAMK2B, CAMK2D, CAMK2G, CAMKK1, CAMKK2, CAMKV, CASK, CCL4, CCNB1, CCND1, CCND3, CCNF, CCNP, CDC25B, CDC25C, CDC42, CDC42BPA, CDC42BPB,
CDC42BPG, CDK1, CDK11B, CDK13, CDK14, CDK18, CDK2, CDK5R1, CDK5R2, CDK9, CDKL1, CELF3, CELF4, CENPA, CFL1, CHEK1, CHRNB2, CLASP1, CLASP2, CNGB3, COPS5, CRB1, CSK, CSNK1A1, CSNK1A1L,
CSNK1D, CSNK1E, CSNK1G1, CSNK2A1, CSNK2A2, CSNK2A3, CTNNA2, DAPK1, DAPK2, DAPK3, DCLK2, DCLK3, DDR1, DLG1, DLG4, DMPK, DMRTB1, DOCK2, DOCK7, DTX1, DYRK1A, DYRK1B, DYRK2, EDC3, EGFR,
ELAVL1, ELAVL3, EMX1, EP300, EPHA1, EPHA10, EPHA8, EPHB6, ERBB3, ERBIN, ERN1, ESPN, ESR1, EZR, FERMT1, FES, FGFR1, FGFR2, FGFR3, FGFR4, FOXF1, FOXJ1, FOXN4, FYN, FZR1,
GBX2, GNAI2, GNAO1, GNAQ, GNAT1, GNB4, GNB5, GRB2, GRK1, GRK2, GRK4, GRK5, GRK6, GSG1L, GSK3A, GSK3B, GUCY2D, GUCY2F, HIPK2, HIPK4, HOXB1, HOXD3, IGF1R, IKBKB, IKBKE,
ILK, INSRR, IRAK1, IRS4, ITK, JAK2, JAK3, KALRN, KAZN, KBTBD7, KCNH1, KSR1, KSR2, LAMA1, LATS1, LATS2, LCK, LHX5, LIMK1, LIMK2, LLGL1, LLGL2, LMTK1, LTK, MADD,
MAP2K1, MAP2K2, MAP2K7, MAP3K10, MAP3K11, MAP3K12, MAP3K13, MAP3K14, MAP3K15, MAP3K2, MAP3K20, MAP3K21, MAP3K3, MAP3K4, MAP3K5, MAP3K6, MAP3K7, MAP3K8, MAP4K1, MAP4K2, MAP4K3, MAP4K5, MAP7, MAPK1, MAPK10,
MAPK11, MAPK12, MAPK15, MAPK3, MAPK4, MAPK6, MAPK8, MAPK8IP1, MAPK8IP3, MAPK9, MAPKAPK2, MAPKAPK3, MAPKAPK5, MARK1, MARK2, MARK3, MARK4, MAST1, MAST2, MAST3, MATK, MKNK1, MKNK2, MOS, MYH9,
MYLK, MYLK2, MYO3B, NAA38, NDC80, NDE1, NECTIN1, NEK6, NEK8, NEK9, NKX6-2, NLK, NOTCH1, NOTCH4, NTRK3, NUAK1, OBSCN, OTP, OXSR1, PAFAH1B1, PAK1, PAK2, PAK3, PAK4, PAK5,
PAK6, PARD3, PARD6B, PASK, PBK, PCLO, PDGFRB, PDPK1, PHACTR3, PHKG1, PHKG2, PIK3R4, PIM1, PITX3, PKMYT1, PKN1, PKN3, PLEKHA7, PLK1, PLK3, PLK5, PLS3, PNCK, PPFIBP2, PRICKLE2,
PRKAA1, PRKAA2, PRKACA, PRKACB, PRKACG, PRKAR1B, PRKAR2A, PRKAR2B, PRKCA, PRKCB, PRKCD, PRKCE, PRKCG, PRKCH, PRKCI, PRKCQ, PRKCZ, PRKD1, PRKG1, PRKG2, PRR30, PSKH1, PSKH2, PTK2, PTK2B,
PTK6, PTPN5, RAB3A, RAF1, RAPGEF3, RAVER1, RCOR1, RET, RIPK3, RND2, ROCK1, ROR1, RPS6KA1, RPS6KA2, RPS6KA3, RPS6KA4, RPS6KB1, RPS6KB2, RPS6KL1, SBK1, SCRIB, SFRP5, SGK1, SGK2, SGK3,
SHC1, SHH, SNAP91, SOCS1, SPDL1, SPEG, SPN, SRC, SRMS, SRPK2, SRPK3, STAT1, STAT3, STK11, STK25, STK3, STK32A, STK32B, STK32C, STK4, SYNE4, TAOK1, TAOK2, TEC, TESK1,
TEX14, TGFBR1, TNK2, TNNI3K, TRIB1, TRIB3, TRIO, TSSK1B, TSSK2, TSSK3, TSSK6, TTBK1, ULK2, ULK3, USH1G, VCP, VRK3, WEE1, WEE2, WNK2, WNT7B, YWHAB, YWHAE, YWHAG, YWHAH,
YWHAQ, YWHAZ, ZEB2, ZW10
